Gene class: Brain expression cluster 5: Non-specific - Mixed function
Species: Homo sapiens
Database: Human Protein Atlas

Genes (50):
- RCCD1 (RCC1 domain containing 1)
- TXNRD2 (thioredoxin reductase 2)
- NCR3LG1 (natural killer cell cytotoxicity receptor 3 ligand 1)
- CNNM2 (cyclin and CBS domain divalent metal cation transport mediator 2)
- MTRF1 (mitochondrial translation release factor 1)
- BMS1 (BMS1 ribosome biogenesis factor)
- TIMM22 (translocase of inner mitochondrial membrane 22)
- PANK1 (pantothenate kinase 1)
- NUP50 (nucleoporin 50)
- CRB3 (crumbs cell polarity complex component 3)
- LYST (lysosomal trafficking regulator)
- RC3H1 (ring finger and CCCH-type domains 1)
- FHIP1A (FHF complex subunit HOOK interacting protein 1A)
- EPHA1 (EPH receptor A1)
- GALNT5 (polypeptide N-acetylgalactosaminyltransferase 5)
- ZNF268 (zinc finger protein 268)
- GRAMD1B (GRAM domain containing 1B)
- HYLS1 (HYLS1 centriolar and ciliogenesis associated)
- TUBGCP4 (tubulin gamma complex component 4)
- TRIM32 (tripartite motif containing 32)
- USP15 (ubiquitin specific peptidase 15)
- USP9Y (ubiquitin specific peptidase 9 Y-linked)
- IFIT1B (interferon induced protein with tetratricopeptide repeats 1B)
- STARD5 (StAR related lipid transfer domain containing 5)
- PROZ (protein Z, vitamin K dependent plasma glycoprotein)
- DGKE (diacylglycerol kinase epsilon)
- PLD5 (phospholipase D family member 5)
- LNX2 (ligand of numb-protein X 2)
- ABCA9 (ATP binding cassette subfamily A member 9)
- LGALSL (galectin like)
- FASTKD1 (FASTK mitochondrial RNA regulator 1)
- RAD54B (RAD54 homolog B)
- LOC128125814 (uncharacterized LOC128125814)
- TNNC1 (troponin C1, slow skeletal and cardiac type)
- RABGAP1L (RAB GTPase activating protein 1 like)
- GRB7 (growth factor receptor bound protein 7)
- KCNK1 (potassium two pore domain channel subfamily K member 1)
- MRPL37 (mitochondrial ribosomal protein L37)
- TRMT9B (tRNA methyltransferase 9B (putative))
- PABIR1 (PP2A Aalpha (PPP2R1A) and B55A (PPP2R2A) interacting phosphatase regulator 1)
- MFAP3 (microfibril associated protein 3)
- DCUN1D2 (defective in cullin neddylation 1 domain containing 2)
- CLCNKA (chloride voltage-gated channel Ka)
- CCDC186 (coiled-coil domain containing 186)
- HOOK1 (hook microtubule tethering protein 1)
- SLC34A2 (solute carrier family 34 member 2)
- MASTL (microtubule associated serine/threonine kinase like)
- FAM13A (family with sequence similarity 13 member A)
- PRSS8 (serine protease 8)
- DISP1 (dispatched RND transporter family member 1)
